benzaldehyde dehydrogenase (NAD+) activity
Arabidopsis thaliana, Gene Ontology annotations

Catalysis of the reaction: benzaldehyde + NAD+ + H2O = benzoate + NADH + H+.

Identifier: GO:0018479
Parent terms: is a aldehyde dehydrogenase (NAD+) activity
Aspect: molecular function
Evidence codes: IDA direct assay

Genes annotated directly (1):
- AO4 (aldehyde oxidase 4): enables, IDA PMID:19297586
